dpy-26 (Condensin complex subunit dpy-26)
Caenorhabditis elegans, GTRD 18.06

Method: at least one ChIP-seq meta-cluster of the factor in the promoter, -1000 to +100 bp from the transcription start site

Bound genes (713):
M60.6, ivns-1, epg-7, F08F1.20, F16B12.1, pkhm-2, C53C7.t1, C14F11.t1, C04A11.t1, F31B12.6, F54B11.9, M02D8.3, C07B5.9, dhhc-1, taf-3, T14G12.10, F45B8.17, hpk-1, stau-1, his-31, C34D10.1, W03G11.17, F47A4.7, F54D5.21, F41D9.t1,
ZK899.9, egg-5, ZK265.10, trpp-9, Y49A10A.2, ztf-13, cal-5, K02A4.11, F46H5.4, vha-15, mir-49, C18A11.12, B0563.6, gap-2, F57C7.12, T02E1.9, F53B3.5, F09B12.5, 21ur-12946, C52B9.16, sru-48, F26E4.14, C29F7.t2, ugt-50, cebp-1,
F41D9.15, F13D11.13, DL2.1, F59C12.10, asp-4, T21H8.11, Y59E1B.5, mir-62, C55B6.6, apm-3, K09C8.11, paf-2, dnj-14, R11.t2, B0563.16, rte-1, F47B10.11, pqn-59, C18B2.4, F09A5.10, F01G12.9, T24B8.22, cox-5B, plp-2, C52G5.t1,
F41D9.t2, sms-2, F55G7.6, K04C1.2, F52D10.7, got-2.2, rps-19, F32A6.t1, B0395.3, ZK154.4, T13H2.9, F54E4.5, C02B4.8, T28B4.14, C14F11.31, myrf-2, K02A4.3, F47E1.t1, R01H5.t1, C55B6.1, bcat-1, acl-12, cTel55X.1, linc-100, T03F7.8,
ceh-39, F12D9.t6, apa-2, C54H2.10, sdn-1, F02D10.12, T06C12.16, F55G7.1, lmp-1, C47D2.4, C49F8.10, F40B5.2, sre-23, T24D5.11, mboa-7, R11.t3, F19H6.t1, C02F12.t1, snx-1, mtm-5, nrde-3, set-6, C16B8.4, F28B4.8, linc-34,
inx-2, gob-1, F42D1.7, F40E10.5, F46H5.3, ZC8.6, lin-15B, mob-2, ZK563.8, zipt-7.2, K02B9.10, lgc-47, sor-3, F33C8.7, rtw-5, F48F7.6, sto-1, mig-15, F39C12.1, nfya-1, C06G1.t1, T04F8.9, C42D8.14, C24A3.12, T24B8.10,
T14F9.t1, T03F7.14, coel-1, jkk-1, H13N06.9, rpl-3, mir-55, drap-1, ceh-93, T14B1.1, R08B4.3, gln-1, M163.16, K02A6.3, C33G3.t2, F28H6.t1, F54C9.14, K12H4.5, F16H9.4, F10D7.5, linc-33, F09A5.11, C14F11.29, Y37A1B.337, C03F11.t1,
C46C11.5, mom-1, C41A3.4, F42F12.t1, F09C8.5, xol-1, sdha-1, ZK867.18, plrg-1, T22B2.9, C02B4.3, tsp-21, M163.1, bltp-3B, M02F4.t1, cnnm-2, sup-7, hsp-3, C14F11.32, H13N06.10, C04E7.t1, T04F8.2, selt-1.1, T20F7.1, T10B10.11,
F22F1.9, F46H6.8, F32A6.12, F28C10.3, K02G10.14, M163.19, K09C8.t1, C26G2.11, Y37A1B.333, C16B8.t1, spcs-3, F54E4.14, K02G10.9, F57G12.6, F46G11.19, C14F11.26, F45B8.15, Y59E1B.t2, C05E11.9, mbk-1, K08B5.2, WBGene00007069, tasp-1, F34H10.7, srpr-1.1,
F46H5.2, F34H10.t1, taf-4, madd-3, F17E5.2, F11D5.1, C25F6.26, C15H9.9, tap-1, M02F4.t2, C31E10.6, H35N09.2, F56C3.7, ZC449.10, ZK899.t1, Y37A1B.332, F01G12.13, vang-1, K02B9.9, F26E4.16, C14F11.14, C36B7.6, C14F11.15, C48C5.t3, T24D8.10,
F56C3.t1, pdtf-1, cest-16, F13C5.1, F41D9.t3, C29F7.3, dpy-22, C28G1.t1, C25F6.12, C53B7.8, F15G9.t2, R11.t1, lsd-1, mir-51, ZK867.19, R12E2.18, ZK377.7, Y102A11A.16, T04C10.7, ZK678.11, C25A11.2, F46G11.14, W01C8.5, nas-39, znf-474,
dhhc-14, Y43F8C.22, T01B4.t1, tts-1, F40F9.14, C27C12.1, F44E5.4, F57G12.1, ags-3, rga-8, F01E11.3, cbp-1, K02A4.4, K01G5.10, F35H12.1, F42D1.5, F46F2.12, C34F6.7, ZK678.t1, mrps-28, F17H10.8, W05H7.1, C03A3.7, ftt-2, C25F6.11,
F31A3.5, linc-22, F16B12.4, F02D10.14, C02B8.6, miz-1, ent-2, C14F5.10, F40E10.11, F44E5.5, dpy-23, H28G03.2, C29F7.t1, F59C12.4, C03F11.4, W01H2.8, dlg-1, F09E10.6, F49E10.21, sem-5, syd-2, F54E4.11, ZK377.13, F28H6.7, C04E7.7,
F45B8.11, lev-9, mir-90, F42F12.14, ZC506.1, C27C12.4, htt-1, F49E7.t1, epn-1, R04D3.t3, F31B12.t1, F52E10.8, B0272.3, R02E12.t1, Y48B6A.18, ins-39, AH9.7, M163.t1, C24H10.2, C52G5.10, cdk-11.2, mir-253, C48C5.6, H06A10.t1, C02B4.t2,
ile-2, adm-2, nipi-3, tatn-1, rgs-7, F15G9.t1, C25F6.15, F55G7.t2, iff-2, pfn-2, F54B11.5, F44E7.13, hst-6, sym-3, igcm-4, sel-12, T14F9.13, Y34B4A.15, F20B6.7, F54E4.17, F46C8.15, utx-1, F42D1.t1, F38G1.t2, C48C5.t2,
glit-1, got-1.2, coh-1, C18A11.10, F33C8.9, C25F6.10, ain-1, T10B10.4, F53B3.3, tag-294, sec-22, ife-4, K09A11.t1, K02A4.t2, F52B10.22, F52B10.11, lbp-1, 21ur-14662, M163.17, K02B9.6, spc-1, C14E2.11, C17G1.9, asb-2, dhhc-9,
peb-1, mai-1, C33G3.12, T25C12.8, nhr-48, C34F6.18, eor-2, gly-12, pck-2, F52B10.9, mir-54, C11H1.7, pag-3, C14F5.11, fbxa-190, zfp-3, rpl-35, 21ur-13424, C47D2.5, F57C7.8, bra-1, mir-56, F49E7.t2, C30E1.9, nas-10,
sym-1, C18A11.13, F16B12.6, ZK154.5, F47B7.12, fbxb-58, T04C10.8, skr-21, hyl-2, sax-1, F02D10.11, rme-4, mdt-1.2, lnp-1, F52D2.7, T06H11.18, F46G11.t2, hsr-9, W05B2.8, R01H5.2, R04D3.t2, C14F11.17, fubl-3, sdc-1, F15G9.8,
R106.8, rpl-11.2, sec-15, F53B3.12, F08G12.3, C04C11.8, nspc-17, C14F5.9, W03G11.t1, rbc-1, F18H3.1, H08J11.6, ZC449.t1, tag-275, K08A8.8, mrp-4, F13D11.9, F53B3.10, C28G1.9, ipla-2, H40L08.1, F02C12.1, C42D8.t1, C02B4.t1, kin-29,
C18A11.t1, atf-4, H03A11.10, K07E3.2, F59F3.10, git-1, W06B11.6, T26C11.t1, C16B8.t3, F09E10.10, F52B10.6, alg-1, F01E11.12, F52B10.8, T06H11.17, F54E4.3, ZC504.8, sym-4, C48C5.t1, Y48B6A.23, F41G4.10, C03B1.16, T07H6.t2, W03G11.19, F28B4.4,
ift-81, uggt-1, gpx-5, 21ur-14806, C18A11.t2, H06A10.3, dhhc-10, F12D9.t1, F02D10.t2, chtl-1, F46F6.6, rab-14, mir-392, nhr-255, mct-6, ajm-1, E03E2.t1, K02A4.5, eef-1A.2, T28B4.t1, T01B4.t2, nucb-1, rabr-1, hil-3, DL2.2,
Y59A8B.24, ptrn-1, F47E1.13, mir-52, vps-45, M02F4.12, H01A20.4, F44E7.5, W04G3.5, F58A3.6, T18D3.t1, T25C12.7, M79.5, R03G5.6, K08A8.4, F08F1.15, K06G5.6, F17E5.4, F08G12.5, smcl-1, ttr-6, F57C7.7, phf-34, rab-6.2, pix-1,
inx-3, sucl-1, D1005.4, F22F1.t6, ekl-5, F36H1.17, pek-1, snrp-40.1, C34F6.15, sec-16A.2, nlf-1, vha-12, F52B10.14, C35B8.3, mgrn-1, col-185, F59C12.t3, fbxa-141, rgs-9, ppk-3, metl-9, F15G9.5, ife-2, ZK563.t1, dim-1,
unc-115, C16B8.t2, C28G1.2, F54C9.12, D1005.10, idh-2, rbg-1, nkb-3, F47B10.12, klp-13, gfi-3, syx-2, Y102A11A.14, F54D5.5, F52D10.12, ZK994.7, W05H9.4, daf-3, R09A8.6, F11A1.t2, hpl-1, F39C12.8, C36E6.2, C01C4.5, pab-2,
F55A4.12, F28H6.9, bet-2, Y34B4A.7, K03E6.8, 21ur-14519, T07F12.2, 21ur-14097, ucr-2.2, sls-2.4, his-24, T06H11.t2, ZK994.t2, lido-3, gid-2, F33C8.6, C34H3.15, C11E4.8, F28H6.4, tos-1, trap-2, rgs-2, T28F4.1, Y34B4A.2, T26C11.10,
lpr-3, R160.11, C33G3.6, F12D9.18, R04E5.8, W02H3.t1, R04A9.t1, R10E11.10, memb-1, nhr-32, F22F1.6, sdc-2, act-4, T14F9.12, F59D12.12, C33A11.2, C14F11.16, F55F3.9, F43B10.1, 21ur-15445, dhs-25, nhr-35, gly-13, cyn-8, cdk-4,
W01H2.11, F48E3.11, pccb-1, Y37A1B.336, his-32, D2021.6, R04E5.9, piki-1, mek-1, aak-2, F15A2.12, W03G11.15, F12D9.t2, C04C11.16, C16B8.3, F38E9.8, T01B4.7, ZK899.10, W01C8.13, lgl-1, T14F9.14, T13C5.6, dnj-7, T09B9.1, mdl-1,
lin-14, akt-2, F31B12.3, C16B8.9, C26G2.4, F17H10.t1, F14B8.6, F46G11.t1, T04F8.11, twf-2, C53C7.t2, rei-2, C44C10.11, F13C5.2, F09E10.14, F59F5.9, C31H2.6, F40F9.15, chup-1, D2021.5, F49E10.15, C26B9.3, C31H2.10, K02A4.9, suca-1,
cutl-21, K07E3.1, linc-78, serp-1.1, set-30, C11E4.t1, F56F10.7, spat-3, C14A11.9, F41G4.11, C31E10.5, hmg-1.1, sur-7
